Organism: Homo sapiens
Source: MSigDB 2026.2.Hs, GO molecular function

Members (44):
- VAMP2 (vesicle associated membrane protein 2)
- GOLGA2 (golgin A2)
- STX8 (syntaxin 8)
- TMED9 (transmembrane p24 trafficking protein 9)
- SNAP25 (synaptosome associated protein 25)
- SCFD1 (sec1 family domain containing 1)
- STX6 (syntaxin 6)
- STXBP4 (syntaxin binding protein 4)
- UNC13A (unc-13 homolog A)
- ABL1 (ABL proto-oncogene 1, non-receptor tyrosine kinase)
- BAIAP3 (BAI1 associated protein 3)
- BLOC1S6 (biogenesis of lysosomal organelles complex 1 subunit 6)
- VAMP3 (vesicle associated membrane protein 3)
- VPS54 (VPS54 subunit of GARP complex)
- SNAP47 (synaptosome associated protein 47)
- VAMP1 (vesicle associated membrane protein 1)
- SNAP29 (synaptosome associated protein 29)
- VAMP8 (vesicle associated membrane protein 8)
- ABCA1 (ATP binding cassette subfamily A member 1)
- UNC13B (unc-13 homolog B)
- VPS18 (VPS18 core subunit of CORVET and HOPS complexes)
- TMED10 (transmembrane p24 trafficking protein 10)
- STX10 (syntaxin 10)
- CACNA1A (calcium voltage-gated channel subunit alpha1 A)
- LRRK2 (leucine rich repeat kinase 2)
- STXBP5 (syntaxin binding protein 5)
- STXBP1 (syntaxin binding protein 1)
- SNAP23 (synaptosome associated protein 23)
- SYT6 (synaptotagmin 6)
- RAB11A (RAB11A, member RAS oncogene family)
- NSF (N-ethylmaleimide sensitive factor, vesicle fusing ATPase)
- UNC13C (unc-13 homolog C)
- DAPK1 (death associated protein kinase 1)
- STX16 (syntaxin 16)
- VPS52 (VPS52 subunit of GARP complex)
- PRRT2 (proline rich transmembrane protein 2)
- STXBP3 (syntaxin binding protein 3)
- PTPN2 (protein tyrosine phosphatase non-receptor type 2)
- VPS11 (VPS11 core subunit of CORVET and HOPS complexes)
- STXBP5L (syntaxin binding protein 5L)
- SNPH (syntaphilin)
- STXBP2 (syntaxin binding protein 2)
- SYT1 (synaptotagmin 1)
- STX7 (syntaxin 7)

Gene list: GOMF_SYNTAXIN_BINDING
syntaxin binding
Exact source: GO:0019905
